# HS-GAG biosynthesis

Organism: Homo sapiens
Source: Harmonizome dataset Reactome Pathways 2014
Set type: pathway

Genes (31):
- AGRN (agrin)
- EXT1 (exostosin glycosyltransferase 1)
- EXT2 (exostosin glycosyltransferase 2)
- GLCE (glucuronic acid epimerase)
- GPC1 (glypican 1)
- GPC2 (glypican 2)
- GPC3 (glypican 3)
- GPC4 (glypican 4)
- GPC5 (glypican 5)
- GPC6 (glypican 6)
- HS2ST1 (heparan sulfate 2-O-sulfotransferase 1)
- HS3ST1 (heparan sulfate-glucosamine 3-sulfotransferase 1)
- HS3ST2 (heparan sulfate-glucosamine 3-sulfotransferase 2)
- HS3ST3A1 (heparan sulfate-glucosamine 3-sulfotransferase 3A1)
- HS3ST3B1 (heparan sulfate-glucosamine 3-sulfotransferase 3B1)
- HS3ST4 (heparan sulfate-glucosamine 3-sulfotransferase 4)
- HS3ST5 (heparan sulfate-glucosamine 3-sulfotransferase 5)
- HS3ST6 (heparan sulfate-glucosamine 3-sulfotransferase 6)
- HS6ST1 (heparan sulfate 6-O-sulfotransferase 1)
- HS6ST2 (heparan sulfate 6-O-sulfotransferase 2)
- HS6ST3 (heparan sulfate 6-O-sulfotransferase 3)
- HSPG2 (heparan sulfate proteoglycan 2)
- NDST1 (N-deacetylase and N-sulfotransferase 1)
- NDST2 (N-deacetylase and N-sulfotransferase 2)
- NDST3 (N-deacetylase and N-sulfotransferase 3)
- NDST4 (N-deacetylase and N-sulfotransferase 4)
- SDC1 (syndecan 1)
- SDC2 (syndecan 2)
- SDC3 (syndecan 3)
- SDC4 (syndecan 4)
- SLC35D2 (solute carrier family 35 member D2)

Link: http://www.reactome.org/PathwayBrowser/#/R-HSA-2022928
